microRNA set: ECT2
Species: Homo sapiens
Database: miEAA, NPInter mature

microRNAs (24):
hsa-miR-1261, hsa-miR-129-5p, hsa-miR-132-3p, hsa-miR-135b-3p, hsa-miR-185-3p, hsa-miR-200c-3p, hsa-miR-205-3p, hsa-miR-212-3p, hsa-miR-218-1-3p, hsa-miR-223-3p, hsa-miR-3146, hsa-miR-3163, hsa-miR-3179, hsa-miR-374a-3p, hsa-miR-374b-3p, hsa-miR-377-3p, hsa-miR-382-5p, hsa-miR-449c-3p, hsa-miR-455-3p, hsa-miR-4644, hsa-miR-551b-3p, hsa-miR-603, hsa-miR-7-1-3p, hsa-miR-7-2-3p
